Organism: Homo sapiens
Source: miEAA, miRPathDB GO Biological process mature

microRNAs (27):
- hsa-miR-200a-3p
- hsa-miR-503-3p
- hsa-miR-625-3p
- hsa-miR-29a-3p
- hsa-miR-34a-5p
- hsa-let-7g-3p
- hsa-miR-187-3p
- hsa-miR-146a-5p
- hsa-miR-429
- hsa-miR-29b-3p
- hsa-miR-4670-5p
- hsa-miR-200b-3p
- hsa-miR-3162-3p
- hsa-miR-21-5p
- hsa-miR-126-3p
- hsa-miR-200c-3p
- hsa-miR-9-5p
- hsa-miR-155-5p
- hsa-miR-146b-5p
- hsa-miR-3191-5p
- hsa-miR-15b-5p
- hsa-miR-34b-5p
- hsa-miR-124-3p
- hsa-miR-22-3p
- hsa-miR-4278
- hsa-miR-214-3p
- hsa-miR-133b

microRNA set: positive regulation of cell-cell adhesion
